# neurodevelopmental disorder with hypotonia, language delay, and skeletal defects with or without seizures

Organism: Danio rerio
Source: Alliance of Genome Resources disease annotations
Evidence codes: IEA electronic annotation

An autosomal dominant intellectual developmental disorder characterized by behavioral abnormalities and developmental delay ranging from mild-to-moderate impaired intellectual development with expressive language delay to severly impaired intellectual development, severe hypotonia with delayed walking or inability to walk, and poor or absent speech that has material basis in heterozygous mutation in the CACNA1C gene on chromosome 12p13.33.

Associated genes (1):
- cacna1c (calcium voltage-gated channel subunit alpha1 C): implicated via orthology, IEA based on CACNA1C (Hsa)

Identifier: DOID:0070536
Synonyms: NEDHLSS
Parent terms: is a autosomal dominant intellectual developmental disorder; is a bone disease; is a epilepsy; is a Language Development Disorders; is a Muscle Hypotonia
